suramin
Homo sapiens, DSigDB

Evidence: PubChem bioassay activity

Targets (6):
- EHMT2 (euchromatic histone lysine methyltransferase 2): Potency 1.4125 uM
- GLS (glutaminase): Potency 8.9125 uM
- KMT2A (lysine methyltransferase 2A): Potency 14.1254 uM
- POLK (DNA polymerase kappa): Potency 0.0316 uM
- USP1 (ubiquitin specific peptidase 1): Potency 7.9433 uM
- VDR (vitamin D receptor): Potency 35.4813 uM
